# MX1013

Organism: Homo sapiens
Source: Probes & Drugs

Targets (6):
- CASP1 (caspase 1): biochemical pActivity 7.7
- CASP3 (caspase 3): biochemical pActivity 7.52
- CASP6 (caspase 6): biochemical pActivity 7.75
- CASP7 (caspase 7): biochemical pActivity 8.15
- CASP8 (caspase 8): biochemical pActivity 8.15
- CASP9 (caspase 9): biochemical pActivity 8.3
